PD230389
Homo sapiens, Probes & Drugs

Targets (4):
- HTR6 (5-hydroxytryptamine receptor 6): cellular pActivity 6.79
- NPSR1 (neuropeptide S receptor 1): biochemical pActivity 5.0
- POLB (DNA polymerase beta): biochemical pActivity 4.1
- MAPT (microtubule associated protein tau): biochemical pActivity 4.6
